Organism: Homo sapiens
Source: Rat Genome Database disease ontology annotations
Evidence codes: EXP inferred from experiment; IAGP association of genotype and phenotype; IMP mutant phenotype; ISS sequence or structural similarity

Genes annotated directly (2):
- SERPINB7 (serpin family B member 7): IMP PMID:16782060
- SERPINI1 (serpin family I member 1): EXP from CTD; IAGP from ClinVar; IAGP from OMIM; 8 more

Disease: familial encephalopathy with neuroserpin inclusion bodies
A neurodegenerative disease that is characterized by intraneuronal inclusions of mutant neuroserpin resulting in progressive encephalopathy, dementia and seizures and has material basis in a mutation in the SERPINI1 gene inherited in an in autosomal dominant pattern.
Identifier: DOID:0050831
Synonyms: familial dementia with neuroserpin inclusion bodies; familial encephalopathy with Collins bodies; FENIB; SERPINI1-related disorder
Parent terms: is a autosomal dominant disease; is a Nervous System Heredodegenerative Disorders; is a Myoclonic Epilepsies
